Organism: Rattus norvegicus
Source: Rat Genome Database disease ontology annotations
Evidence codes: ISO sequence orthology

Genes annotated directly (1):
- Icoslg (inducible T-cell co-stimulator ligand): ISO from OMIM; ISO from ClinVar PMID:28492532

Disease: immunodeficiency 119
A T cell, B cell, and NK cell deficiency that is characterized by the onset of recurrent upper and lower respiratory infections and warts in childhood and that has material basis in homozygous mutation in the ICOSLG gene on chromosome 21q22. Affected individuals are susceptible to chronic DNA-based viral infections, including HPV and HSV.
Identifier: DOID:0061085
Synonyms: IMD119
Parent terms: is a autosomal recessive disease; is a T cell, B cell, and NK cell deficiency
